SNORD5 (Homo sapiens): relations recorded in curated interaction databases

SNORD5 interacts with TNIP2 (BioGRID) [PMID 27609421].